Kinase: MST3/STK24
Species: Homo sapiens
Database: PTMsigDB
Category: kinase substrate sites curated by PhosphoSitePlus

Substrates and sites (5):
- STK24 (serine/threonine kinase 24): T190
- RAB8A (RAB8A, member RAS oncogene family): T72
- TAOK1 (TAO kinase 1): T440
- PPP1R14C (protein phosphatase 1 regulatory inhibitor subunit 14C): T73
- STK38L (serine/threonine kinase 38 like): T442
